Organism: Homo sapiens
Source: miEAA, GO Annotations indirect mature

microRNAs (172):
hsa-miR-1228-3p hsa-miR-1236-3p hsa-miR-1262 hsa-miR-1273c hsa-miR-1285-3p hsa-miR-1307-3p hsa-miR-1343-3p hsa-miR-138-2-3p hsa-miR-150-5p hsa-miR-181a-2-3p hsa-miR-193b-5p hsa-miR-1972 hsa-miR-1976 hsa-miR-214-5p hsa-miR-2355-5p hsa-miR-23a-5p hsa-miR-23b-5p hsa-miR-24-3p hsa-miR-25-5p hsa-miR-2681-5p hsa-miR-26b-3p hsa-miR-26b-5p hsa-miR-3065-3p hsa-miR-3065-5p hsa-miR-3122
hsa-miR-3182 hsa-miR-3187-5p hsa-miR-34b-3p hsa-miR-3609 hsa-miR-3613-3p hsa-miR-3652 hsa-miR-3692-3p hsa-miR-371a-5p hsa-miR-371b-5p hsa-miR-372-5p hsa-miR-373-5p hsa-miR-377-5p hsa-miR-382-3p hsa-miR-383-3p hsa-miR-3913-5p hsa-miR-411-5p hsa-miR-421 hsa-miR-4279 hsa-miR-4284 hsa-miR-4287 hsa-miR-4293 hsa-miR-4427 hsa-miR-4430 hsa-miR-4436b-5p hsa-miR-4469
hsa-miR-4474-3p hsa-miR-4505 hsa-miR-450a-1-3p hsa-miR-4537 hsa-miR-455-3p hsa-miR-4632-3p hsa-miR-4633-5p hsa-miR-4638-5p hsa-miR-4639-3p hsa-miR-4668-5p hsa-miR-4680-3p hsa-miR-4685-3p hsa-miR-4690-5p hsa-miR-4695-5p hsa-miR-4701-3p hsa-miR-4713-5p hsa-miR-4714-3p hsa-miR-4722-3p hsa-miR-4722-5p hsa-miR-4738-3p hsa-miR-4747-5p hsa-miR-4755-3p hsa-miR-4762-5p hsa-miR-4768-3p hsa-miR-4772-3p
hsa-miR-4793-3p hsa-miR-4796-3p hsa-miR-498-5p hsa-miR-5001-3p hsa-miR-5009-3p hsa-miR-505-3p hsa-miR-508-5p hsa-miR-5089-5p hsa-miR-510-3p hsa-miR-512-3p hsa-miR-513c-5p hsa-miR-514b-5p hsa-miR-5187-3p hsa-miR-5189-5p hsa-miR-5196-5p hsa-miR-520d-5p hsa-miR-524-5p hsa-miR-532-5p hsa-miR-548a-3p hsa-miR-548ae-3p hsa-miR-548ah-3p hsa-miR-548ah-5p hsa-miR-548aj-3p hsa-miR-548am-3p hsa-miR-548aq-3p
hsa-miR-548ar-3p hsa-miR-548az-3p hsa-miR-548e-3p hsa-miR-548f-3p hsa-miR-548j-3p hsa-miR-548x-3p hsa-miR-552-3p hsa-miR-5571-5p hsa-miR-5582-3p hsa-miR-5589-5p hsa-miR-562 hsa-miR-5697 hsa-miR-5708 hsa-miR-5787 hsa-miR-580-5p hsa-miR-605-5p hsa-miR-6086 hsa-miR-612 hsa-miR-616-5p hsa-miR-619-5p hsa-miR-629-3p hsa-miR-630 hsa-miR-6499-3p hsa-miR-6506-5p hsa-miR-6509-3p
hsa-miR-6512-3p hsa-miR-6513-5p hsa-miR-6514-3p hsa-miR-6516-5p hsa-miR-654-3p hsa-miR-658 hsa-miR-660-3p hsa-miR-665 hsa-miR-671-3p hsa-miR-6720-5p hsa-miR-6727-3p hsa-miR-6732-5p hsa-miR-6736-5p hsa-miR-6741-3p hsa-miR-6742-3p hsa-miR-6747-3p hsa-miR-6758-5p hsa-miR-6760-5p hsa-miR-6776-5p hsa-miR-6777-3p hsa-miR-6778-3p hsa-miR-6783-3p hsa-miR-6791-3p hsa-miR-6811-3p hsa-miR-6814-5p
hsa-miR-6829-3p hsa-miR-6832-5p hsa-miR-6836-3p hsa-miR-6840-3p hsa-miR-6842-3p hsa-miR-6852-5p hsa-miR-6856-5p hsa-miR-6860 hsa-miR-6867-3p hsa-miR-6890-3p hsa-miR-7-5p hsa-miR-7113-3p hsa-miR-7153-3p hsa-miR-7159-5p hsa-miR-766-3p hsa-miR-7703 hsa-miR-7977 hsa-miR-877-3p hsa-miR-887-5p hsa-miR-889-5p hsa-miR-939-3p hsa-miR-942-5p

microRNA set: gap junction channel activity involved in AV node cell-bundle of His cell electrical coupling (GO:0086077)
